manganese ion binding (GO:0030145)
Mus musculus, miEAA, GO Annotations indirect mature

microRNAs (118):
- mmu-miR-190a-5p
- mmu-miR-3110-5p
- mmu-miR-301b-3p
- mmu-miR-410-3p
- mmu-miR-3089-5p
- mmu-miR-92b-3p
- mmu-miR-367-3p
- mmu-miR-5125
- mmu-miR-1892
- mmu-miR-541-5p
- mmu-miR-21a-5p
- mmu-miR-212-3p
- mmu-miR-6934-3p
- mmu-miR-210-5p
- mmu-miR-7211-5p
- mmu-miR-344d-3p
- mmu-miR-30e-5p
- mmu-miR-105
- mmu-miR-3084-3p
- mmu-miR-669b-5p
- mmu-miR-425-5p
- mmu-miR-495-3p
- mmu-miR-466i-5p
- mmu-miR-3100-5p
- mmu-miR-19b-3p
- mmu-miR-294-3p
- mmu-miR-382-3p
- mmu-miR-298-5p
- mmu-miR-92a-3p
- mmu-miR-25-3p
- mmu-miR-15a-5p
- mmu-miR-302a-3p
- mmu-miR-132-3p
- mmu-miR-669c-3p
- mmu-miR-129-1-3p
- mmu-miR-7036a-3p
- mmu-miR-466l-5p
- mmu-miR-1195
- mmu-miR-340-5p
- mmu-miR-302b-3p
- mmu-miR-582-5p
- mmu-miR-342-3p
- mmu-miR-1958
- mmu-miR-466q
- mmu-miR-703
- mmu-miR-3082-5p
- mmu-miR-3064-5p
- mmu-miR-155-5p
- mmu-miR-338-3p
- mmu-miR-1927
- mmu-miR-676-3p
- mmu-miR-804
- mmu-miR-324-3p
- mmu-miR-210-3p
- mmu-miR-709
- mmu-miR-329-3p
- mmu-miR-758-3p
- mmu-miR-713
- mmu-miR-669f-3p
- mmu-miR-302c-3p
- mmu-miR-129-5p
- mmu-miR-377-3p
- mmu-miR-466n-5p
- mmu-miR-467f
- mmu-miR-295-3p
- mmu-miR-871-5p
- mmu-miR-17-5p
- mmu-miR-5127
- mmu-miR-450b-3p
- mmu-miR-706
- mmu-miR-669m-5p
- mmu-miR-466i-3p
- mmu-miR-379-5p
- mmu-miR-206-3p
- mmu-miR-668-3p
- mmu-miR-743b-3p
- mmu-miR-141-3p
- mmu-miR-759
- mmu-miR-466f-3p
- mmu-miR-1199-5p
- mmu-miR-7b-5p
- mmu-miR-466j
- mmu-miR-1839-5p
- mmu-miR-1967
- mmu-miR-743a-3p
- mmu-miR-291a-3p
- mmu-miR-466m-5p
- mmu-miR-1192
- mmu-miR-9-5p
- mmu-miR-362-5p
- mmu-miR-32-5p
- mmu-miR-466l-3p
- mmu-miR-200a-3p
- mmu-miR-3085-3p
- mmu-miR-7052-3p
- mmu-miR-33-3p
- mmu-miR-150-5p
- mmu-miR-3065-5p
- mmu-miR-363-3p
- mmu-miR-24-3p
- mmu-miR-129-2-3p
- mmu-miR-344e-3p
- mmu-miR-339-3p
- mmu-miR-223-3p
- mmu-miR-466h-5p
- mmu-miR-26a-5p
- mmu-miR-362-3p
- mmu-miR-452-3p
- mmu-miR-466k
- mmu-miR-1193-5p
- mmu-miR-7001-3p
- mmu-miR-5104
- mmu-miR-297a-5p
- mmu-miR-29b-1-5p
- mmu-miR-3103-3p
- mmu-miR-124-3p
- mmu-miR-466d-5p
- mmu-miR-302d-3p
